# GO0001963 synaptic transmission dopaminergic

Organism: Rattus norvegicus
Source: miEAA, miRWalk GO mature

microRNAs (1):
- rno-let-7d-5p
